# PMC2586935__F4

Organism: Homo sapiens
Source: Harmonizome dataset PFOCR Pathway Figure Associations 2023
Set type: pathway

TGFB pathway as affected by IGF2 administration based on Pathway-Express (Pathway Figure Optical Character Recognition, )

Genes (20):
- E2F4 (E2F transcription factor 4)
- FST (follistatin)
- IFNG (interferon gamma)
- NODAL (nodal growth differentiation factor)
- PITX2 (paired like homeodomain 2)
- RBX1 (ring-box 1)
- ROCK1 (Rho associated coiled-coil containing protein kinase 1)
- SKP1 (S-phase kinase associated protein 1)
- SMAD1 (SMAD family member 1)
- SMAD2 (SMAD family member 2)
- SMAD3 (SMAD family member 3)
- SMAD4 (SMAD family member 4)
- SMAD5 (SMAD family member 5)
- SMAD6 (SMAD family member 6)
- SMAD7 (SMAD family member 7)
- SMURF1 (SMAD specific E3 ubiquitin protein ligase 1)
- SMURF2 (SMAD specific E3 ubiquitin protein ligase 2)
- TGFBR1 (transforming growth factor beta receptor 1)
- THBS1 (thrombospondin 1)
- TNF (tumor necrosis factor)

Study: PMC2586935
Link: https://pfocr.wikipathways.org/figures/PMC2586935__F4.html
